Organism: Mus musculus
Source: Enrichr library Allen Brain Atlas 10x scRNA 2021
Set type: marker genes of a cell type
Resource: https://portal.brain-map.org/

Up-regulated or higher (54):
- Tmem109 (transmembrane protein 109)
- Dot1l (DOT1 like histone lysine methyltransferase)
- Rprm (reprimo, TP53 dependent G2 arrest mediator candidate)
- Gnb5 (guanine nucleotide binding protein (G protein), beta 5)
- Ndel1 (nudE neurodevelopment protein 1 like 1)
- Ubald1 (UBA-like domain containing 1)
- Zdbf2 (zinc finger, DBF-type containing 2)
- Rab11fip3 (RAB11 family interacting protein 3 (class II))
- Kcnk1 (potassium channel, subfamily K, member 1)
- Rnf217 (ring finger protein 217)
- Fhad1 (forkhead-associated phosphopeptide binding domain 1)
- Scg3 (secretogranin III)
- Zyx (zyxin)
- Ccdc12 (coiled-coil domain containing 12)
- Tet3 (tet methylcytosine dioxygenase 3)
- Nr4a1 (nuclear receptor subfamily 4, group A, member 1)
- Arhgef3 (Rho guanine nucleotide exchange factor 3)
- Hdac4 (histone deacetylase 4)
- Arc (activity regulated cytoskeletal-associated protein)
- Asap2 (ArfGAP with SH3 domain, ankyrin repeat and PH domain 2)
- Mir670hg (MIR670 host gene (non-protein coding))
- Pcsk1 (proprotein convertase subtilisin/kexin type 1)
- Nhsl2 (NHS like 2)
- P4ha1 (procollagen-proline, 2-oxoglutarate 4-dioxygenase (proline 4-hydroxylase), alpha 1 polypeptide)
- Zfyve28 (zinc finger, FYVE domain containing 28)
- Tmem178 (transmembrane protein 178)
- Fosb (Fos B proto-oncogene, AP-1 transcription factor subunit)
- Samd4b (sterile alpha motif domain containing 4B)
- Hnrnpll (heterogeneous nuclear ribonucleoprotein L-like)
- Stx4a (syntaxin 4A (placental))
- Cap1 (cyclase associated actin cytoskeleton regulatory protein 1)
- Nrdc (nardilysin convertase)
- Bcl2 (B cell leukemia/lymphoma 2)
- Hipk3 (homeodomain interacting protein kinase 3)
- Mapk6 (mitogen-activated protein kinase 6)
- Actn4 (actinin alpha 4)
- Tbc1d9 (TBC1 domain family, member 9)
- Pakap (paralemmin A kinase anchor protein)
- Rundc3b (RUN domain containing 3B)
- Far2 (fatty acyl CoA reductase 2)
- Crem (cAMP responsive element modulator)
- Atf6 (activating transcription factor 6)
- Lipe (lipase E, hormone sensitive type)
- Zmiz1 (zinc finger, MIZ-type containing 1)
- Ccl27a (C-C motif chemokine ligand 27A)
- Slc7a8 (solute carrier family 7 (cationic amino acid transporter, y+ system), member 8)
- Junb (jun B proto-oncogene, AP-1 transcription factor subunit)
- Gdpd5 (glycerophosphodiester phosphodiesterase domain containing 5)
- Ranbp2 (RAN binding protein 2)
- Gmeb2 (glucocorticoid modulatory element binding protein 2)
- Map3k5 (mitogen-activated protein kinase kinase kinase 5)
- Psmb10 (proteasome (prosome, macropain) subunit, beta type 10)
- Gm17501 (predicted gene, 17501)
- St6gal2 (beta galactoside alpha 2,6 sialyltransferase 2)

Down-regulated or lower (14):
- Dpp6 (dipeptidylpeptidase 6)
- Epha6 (Eph receptor A6)
- Kcnb2 (potassium voltage gated channel, Shab-related subfamily, member 2)
- Lrif1 (ligand dependent nuclear receptor interacting factor 1)
- Nav1 (neuron navigator 1)
- Nebl (nebulette)
- Rit2 (Ras-like without CAAX 2)
- Rora (RAR-related orphan receptor alpha)
- Rpl18 (ribosomal protein L18)
- Slc2a13 (solute carrier family 2 (facilitated glucose transporter), member 13)
- Tenm4 (teneurin transmembrane protein 4)
- Tmem178b (transmembrane protein 178B)
- Tnrc6b (trinucleotide repeat containing 6b)
- Zfp512 (zinc finger protein 512)

Gene set: Mouse 325 L6 CT CTX
